PMC6361890-41467 2018 6958 MOESM5 ESM.xlsx-Genes Up-Regulated In BIN-67-Gene ID
Homo sapiens, Enrichr library Rummagene signatures

Study: PMC6361890
Set type: gene sets mined from supplementary tables of open-access papers
Resource: https://rummagene.com/

Labelled up (969):
ABCA12, ABCA4, ABCC3, ABI3, ABTB2, ABTB3, ACAN, ACOX2, ACP5, ACSL5, ACSM3, ACTBL2, ACVRL1, ADAM12, ADAMTS15, ADGRD1, ADGRF4, ADGRG1, ADORA1, ADRA1B, ADRB2, AFAP1L2, AFP, AHNAK2, AJAP1,
AKR1B10, AKR1B15, AKR1C1, AKR1C2, AKR1C3, AKR1C4, ALDH3B1, ALK, ALOX5, ALOX5AP, ALPG, ALPI, ALPK2, ALPL, ALPP, AMN, ANGPTL2, ANGPTL4, ANGPTL7, ANKRD2, ANO1, ANO2, ANO9, ANTXRL, ANXA1,
ANXA3, ANXA8, ANXA8L1, ANXA9, AOAH, AOX1, APOA1, APOBEC2, APOBEC3B, APOBEC3D, APOBEC3F, APOBEC3G, APOBEC3H, APOD, APOL1, APOL2, APOL3, APOL4, AQP1, AQP3, AQP5, AQP7, AQP7B, AQP7P3, ARHGAP29,
ARHGAP30, ARHGAP40, ARHGDIB, ARHGEF15, ARHGEF28, ARHGEF37, ARL14, ARSI, ASB9, ASTN1, ATG9B, ATOH8, ATP10A, ATP10B, ATP1A2, ATP2C2, ATP6V0A4, ATP6V1B1, ATP6V1C2, ATP8B1, B3GNT8, BCL2A1, BCO1, BCO2, BDKRB1,
BDKRB2, BEAN1, BEST2, BEST3, BGLAP, BGN, BIN2, BIRC7, BLNK, BMP6, BNIP5, BPIFA2, BST2, BTBD16, BUB1B-PAK6, C3, CA4, CACNA1E, CADM3, CALHM2, CALHM3, CAMK1G, CAMK2A, CAPG, CAPN11,
CAPN8, CAPN9, CARD6, CASP1, CASP4, CASP5, CASQ1, CATSPER1, CCDC190, CCDC33, CCDC81, CCDC9B, CCL11, CCL13, CCL17, CCL2, CCL20, CCL21, CCL22, CCL24, CCL25, CCL26, CCL5, CCL7, CCL8,
CCN4, CCN5, CCND1, CD164L2, CD180, CD22, CD274, CD34, CD44, CD79B, CD82, CDA, CDH1, CDH13, CDH16, CDH3, CDH5, CDHR4, CDK18, CDSN, CEACAM1, CEACAM21, CEACAM5, CEACAM6, CEACAM7,
CEMIP, CFB, CFI, CGN, CHAT, CHI3L1, CHRNA9, CHST1, CIBAR2, CIDEB, CLCA2, CLDN4, CLDN5, CLEC2L, CLEC3B, CLIC3, CLIC5, CLSTN2, CMKLR1, CMKLR2, CNGA3, CNGB1, COL13A1, COL16A1, COL17A1,
COL18A1, COL2A1, COL4A1, COL4A2, COL9A2, COL9A3, COLEC12, CPA2, CPA4, CPA5, CPSF4L, CRACDL, CRB2, CRHR2, CRYBA1, CRYBB2, CRYBB3, CRYBG2, CRYGC, CSDC2, CSF1, CSF1R, CSF2, CSF2RB, CST6,
CTSE, CX3CL1, CYB5R2, CYGB, CYP11A1, CYP26B1, CYP2B6, CYP4B1, CYP4F11, CYP4F12, CYP4F2, CYP4F22, CYP4F3, CYTH4, DAPL1, DDO, DEFB124, DENND2A, DENND2D, DEPP1, DES, DGKG, DKK3, DMBT1, DNAJC5B,
DOCK2, DOK7, DRAXIN, DUOX1, DUSP29, DYSF, EBI3, ECM1, ECM2, ECSCR, EDN2, EHF, ELAPOR1, ELF3, ELN, ENG, EPAS1, EPN3, EPPK1, ESM1, ESPN, ESYT3, EVA1A, EVA1C, EVPL,
EXOC3L4, EXTL1, F10, F2RL1, F3, F7, FA2H, FAM107A, FAM13C, FAM167B, FAM180A, FAM20A, FAM25A, FAM25C, FAM25G, FAT2, FBLN2, FBLN5, FBXO2, FBXO32, FBXW10, FBXW10B, FCGR2A, FCRL6, FER1L5,
FER1L6, FETUB, FGF1, FGFBP1, FILIP1L, FLI1, FLNC, FLT1, FLT3LG, FMOD, FNDC11, FOLR1, FOLR2, FOLR3, FOXC2, FOXS1, FRMD3, FRMPD2, FRMPD2B, FSTL4, FXYD3, FXYD4, G0S2, GABRE, GABRP,
GADD45A, GAL, GAL3ST3, GALNT15, GAS2L2, GAST, GBP1, GBP2, GBP3, GCHFR, GCNT3, GDF15, GDPD2, GFAP, GFRA2, GGT1, GGT2P, GGT3P, GGT5, GGTA1, GGTLC1, GGTLC2, GGTLC3, GIP, GJA4,
GJA5, GJA8, GJB3, GJB4, GJB5, GLI2, GLIPR1, GLRX, GMPR, GNGT2, GNMT, GP1BA, GPAT2, GPR17, GPR20, GPR37L1, GPX2, GPX3, GRAP2, GRHL3, GRIA1, GSN, GSTA1, GSTA2, GSTA3,
GSTA5, GUCA2B, H2AP, HEPACAM, HEPHL1, HHIPL1, HKDC1, HOXD3, HPN, HR, HRCT1, HRH1, HS3ST2, HS3ST3B1, HS3ST6, HS6ST1, HSPA2, HSPB3, HSPB8, HSPG2, HTR1D, HTR3A, ICAM2, IFI27, IFI27L1,
IFI27L2, IFIT2, IFIT3, IFITM1, IFITM3, IGFBP2, IGFBP4, IGFBP6, IGFL2, IGFL3, IGFL4, IGSF23, IL17RC, IL17RE, IL18, IL1A, IL1B, IL20RB, IL2RG, IL31RA, IL33, IL34, IL4I1, IL7R, INKA2,
INMT, IP6K3, IRAG1, IRF6, ISG20, ISLR, ITGA10, ITGA11, ITGA3, ITGAX, ITGB3, ITGB7, ITIH3, ITIH5, ITLN1, ITLN2, ITPR3, IVL, JPH2, KCNE1, KCNE3, KCNH1, KCNK3, KCNN3, KCNN4,
KCNT1, KCTD19, KIF26B, KIRREL1, KISS1, KLHDC7A, KLHDC8A, KLHL30, KLK14, KLK5, KLK6, KPRP, KRT1, KRT13, KRT14, KRT15, KRT16, KRT17, KRT2, KRT32, KRT4, KRT5, KRT6A, KRT6B, KRT6C,
KRT7, KRT71, KRT75, KRT78, KRT79, KRT8, KRT80, KRT81, KRT83, KRT84, KRT86, KRT9, LAD1, LAMB3, LAMC2, LBH, LCE1B, LCE1C, LCE1E, LCN2, LCTL, LDLRAD1, LDLRAD2, LEFTY1, LEFTY2,
LFNG, LGALS3BP, LGALS7, LGALS7B, LGALS9, LGALS9B, LGALS9C, LGR6, LIMK2, LIPC, LIPE, LIPG, LIPH, LMCD1, LMO2, LMOD1, LONRF3, LOXL4, LPAR5, LRATD2, LRRC14B, LRRC15, LRRC32, LRRC38, LRRC8E,
LRRN2, LRRN4, LST1, LTB, LTBR, LY6D, LY6G6D, LYNX1, LYNX1-SLURP2, LYPD2, LZTS1, MAFB, MAG, MARCO, MASP1, ME3, MEI1, MELTF, MEOX1, MEST, MFAP2, MFAP4, MGLL, MICALL2, MILR1,
MLC1, MMP12, MMP19, MMP2, MMP24, MMP28, MMP7, MMP9, MMRN2, MN1, MNDA, MOV10L1, MPZ, MRGPRF, MRGPRX2, MRGPRX3, MRGPRX4, MS4A15, MSMP, MST1R, MT1X, MT2A, MUC16, MUC2, MUC3A,
MUC3B, MUC6, MX1, MX2, MYBPH, MYCN, MYH7, MYL10, MYL2, MYL3, MYL4, MYL7, MYLK2, MYLK3, MYO18B, MYO1A, MYO5B, MYO7B, MYOF, MYOM3, MYOZ1, NAV1, NAV2, NCF4, NDRG1,
NDRG4, NECTIN4, NEFM, NES, NEURL3, NFAM1, NGEF, NHS, NID2, NINJ2, NIPAL4, NKAIN4, NLRP1, NLRP10, NMNAT2, NNMT, NOS1, NPR1, NPY4R, NPY4R2, NT5E, NUAK2, NUPR1, NXF3, NYNRIN,
OAS1, OAS2, OC90, OLAH, OLFML2A, OLR1, OPLAH, OSBP2, OTOF, OXTR, P2RX1, P2RY6, PADI1, PAK6, PAMR1, PAPLN, PAQR6, PAX8, PDCD1LG2, PDE1B, PDE6B, PDGFB, PDGFRA, PDGFRB, PDLIM4,
PDP1, PDYN, PDZK1, PDZK1IP1, PDZK1P1, PEAR1, PECAM1, PELI2, PGC, PGLYRP2, PHLDB2, PHYHIP, PI16, PIK3AP1, PIK3IP1, PINLYP, PIPOX, PITPNM3, PKD1L1, PKP1, PLA2G4E, PLA2G5, PLAC9, PLAT, PLAU,
PLB1, PLCB2, PLCD4, PLCE1, PLCXD3, PLEK2, PLEKHA6, PLEKHG4, PLEKHG6, PLEKHH2, PLPP4, PLXNA2, PLXNA4, PODXL, PPL, PPP1R14A, PPP1R1B, PRAG1, PRAP1, PRELP, PRF1, PRODH, PRRX2, PRSS23, PRSS33,
PRUNE2, PSG1, PSG3, PSG4, PSG6, PSG7, PSG8, PSG9, PTAFR, PTGDS, PTGES, PTGIR, PTH1R, PTPRH, PYHIN1, RAB17, RARRES2, RASA4, RASA4B, RASAL1, RASAL3, RASGRF1, RASGRP3, RASGRP4, RASL12,
RASSF4, RCSD1, RDH5, RENBP, RFPL1, RFPL2, RFPL3, RFPL4A, RFPL4AL1, RGR, RIN2, RIPOR2, ROBO4, RPTN, RTP4, S100A14, S100A16, S100A2, S100A3, S100A4, S100A5, S100A9, S1PR4, SAA1, SAA2,
SAMD9L, SBK2, SBSN, SCN4A, SCNN1A, SCNN1B, SDS, SEC14L2, SEC14L5, SECTM1, SELP, SEMA3G, SEMA5B, SEMA7A, SERPINA1, SERPINA3, SERPINA5, SERPINB5, SERPINE1, SEZ6, SFN, SFRP5, SFTPB, SH2D2A, SH3PXD2A,
SH3TC1, SH3TC2, SHANK2, SHROOM4, SIGLEC1, SIGLEC15, SIGLEC24P, SIGLECL1, SLAMF7, SLAMF8, SLAMF9, SLC12A3, SLC12A8, SLC13A4, SLC15A3, SLC16A12, SLC16A8, SLC18A3, SLC1A7, SLC25A18, SLC26A9, SLC28A1, SLC2A1, SLC2A12, SLC2A9,
SLC37A2, SLC38A8, SLC43A3, SLC47A1, SLC47A2, SLC51A, SLC51B, SLC5A1, SLC5A11, SLC6A12, SLC6A20, SLC7A4, SLC7A8, SLC9A3, SLCO2A1, SLCO2B1, SLPI, SMAD3, SMARCA4, SNCG, SOCS1, SORCS2, SOX13, SOX9, SP100,
SPAAR, SPARC, SPARCL1, SPN, SPNS3, SPOCD1, SPOCK1, SRMS, SRPX2, SSTR2, SSTR5, SSX1, SSX2, SSX2B, SSX3, SSX4, SSX4B, SSX5, SSX6P, SSX7, SSX8P, SSX9P, ST6GALNAC1, ST8SIA5, STING1,
STON2, STRA6, STUM, SUSD1, SUSD2, SVIL, SYNM, SYNPO, SYTL1, TBC1D2, TBC1D21, TENM4, TFAP2C, TFF2, TG, TGFA, TGFBR3L, TGM1, TGM2, TGM3, TGM4, TGM5, THEM5, THSD4, TIMP1,
TIMP3, TINAGL1, TIPE3, TLDC2, TLR3, TLR4, TMCC3, TMEM132E, TMEM139, TMEM140, TMEM158, TMEM217, TMEM217B, TMEM273, TMEM278, TMEM92, TMOD1, TMPRSS3, TMPRSS4, TNC, TNFAIP2, TNFRSF1B, TNFRSF9, TNFSF10, TNFSF13,
TNFSF15, TNNI1, TNNT2, TNS1, TNS3, TNS4, TNXA, TNXB, TOGARAM2, TPPP3, TRABD2B, TRAF1, TRANK1, TRARG1, TREM2, TRIB2, TRIM16, TRIM16L, TRIM29, TRIM38, TRIM54, TRIM55, TRIM63, TRIML2, TRPC7,
TSC22D3, TSPAN1, TSPAN11, TSPAN2, TTBK1, TTLL6, TUBA4A, UBA7, UBASH3A, UBD, ULBP1, ULBP2, ULBP3, UNC45B, UNC5B, UPB1, UPK3B, VAMP5, VSIR, VSTM2L, VTN, VWF, VXN, WFDC1, WFIKKN2,
WNT2B, WNT6, WNT7A, WSCD2, XAF1, XDH, XIRP1, XPNPEP2, YPEL2, ZBTB7C, ZFP57, ZG16B, ZNF462, ZNF488, ZP1, ZSCAN5A, ZSCAN5B, ZSCAN5C, ZSCAN5DP
